increased b cell derived lymphoma incidence
Mus musculus (genes given as human orthologs), Harmonizome dataset MPO Gene-Phenotype Associations

higher than normal incidence of heterogeneous lymphoid tumors generally expressing one or more B-cell antigens or representing malignant transformations of B-lymphocytes (Mammalian Phenotype Ontology, MP_0002023)

Link: http://www.informatics.jax.org/searches/Phat.cgi?id=MP:0002023
Set type: phenotype
Association: gene-phenotype associations from phenotyping studies of knockout mice
Measurement: association by various assays depending on phenotype

Genes (48):
- NBN (nibrin)
- PDCD4 (programmed cell death 4)
- BCL2 (BCL2 apoptosis regulator)
- FHIT (fragile histidine triad diadenosine triphosphatase)
- FEN1 (flap structure-specific endonuclease 1)
- NCOA3 (nuclear receptor coactivator 3)
- UIMC1 (ubiquitin interaction motif containing 1)
- AIRE (autoimmune regulator)
- SKIL (SKI like proto-oncogene)
- ING1 (inhibitor of growth family member 1)
- MTSS1 (MTSS I-BAR domain containing 1)
- UNG (uracil DNA glycosylase)
- SIRT2 (sirtuin 2)
- BUB1B (BUB1 mitotic checkpoint serine/threonine kinase B)
- TNK1 (tyrosine kinase non receptor 1)
- IGHM (immunoglobulin heavy constant mu)
- MTUS1 (microtubule associated scaffold protein 1)
- RASSF1 (Ras association domain family member 1)
- BECN1 (beclin 1)
- BAD (BCL2 associated agonist of cell death)
- SMG1 (SMG1 nonsense mediated mRNA decay associated PI3K related kinase)
- SMURF2 (SMAD specific E3 ubiquitin protein ligase 2)
- MDM2 (MDM2 proto-oncogene)
- PRDX1 (peroxiredoxin 1)
- MYC (MYC proto-oncogene, bHLH transcription factor)
- EAF2 (ELL associated factor 2)
- SSBP2 (single stranded DNA binding protein 2)
- FLT3 (fms related receptor tyrosine kinase 3)
- IKZF3 (IKAROS family zinc finger 3)
- RASSF5 (Ras association domain family member 5)
- INPP5D (inositol polyphosphate-5-phosphatase D)
- SUV39H2 (SUV39H2 histone lysine methyltransferase)
- CDKN2A (cyclin dependent kinase inhibitor 2A)
- HMGA1 (high mobility group AT-hook 1)
- PRDM2 (PR/SET domain 2)
- WWOX (WW domain containing oxidoreductase)
- SUV39H1 (SUV39H1 histone lysine methyltransferase)
- CDKN2C (cyclin dependent kinase inhibitor 2C)
- MUS81 (MUS81 structure-specific endonuclease subunit)
- POLG (DNA polymerase gamma, catalytic subunit)
- PMS2 (PMS1 homolog 2, mismatch repair system component)
- CDKN1A (cyclin dependent kinase inhibitor 1A)
- COP1 (COP1 E3 ubiquitin ligase)
- PRF1 (perforin 1)
- DKC1 (dyskerin pseudouridine synthase 1)
- KMT2A (lysine methyltransferase 2A)
- TP53 (tumor protein p53)
- MLH1 (mutL homolog 1)
